Organism: Homo sapiens
Source: miEAA, NPInter mature

microRNAs (13):
hsa-miR-374b-3p, hsa-miR-15b-5p, hsa-miR-410-3p, hsa-miR-326, hsa-miR-424-5p, hsa-miR-142-3p, hsa-miR-340-5p, hsa-miR-16-1-3p, hsa-miR-374a-3p, hsa-miR-369-3p, hsa-miR-379-3p, hsa-miR-5590-3p, hsa-miR-330-3p

microRNA set: FAM174A
